NONHSAG002389
Homo sapiens, miEAA, NPInter mature

microRNAs (6):
hsa-miR-23b-3p, hsa-miR-190a-5p, hsa-miR-23a-3p, hsa-miR-190b-5p, hsa-miR-23c, hsa-miR-130a-3p
